HPO Gene-Disease Associations
Organism: Homo sapiens
Source: Harmonizome
Phenotype-causing gene mutations of human phenotypes from disease knowledgebases

CLCN7, MTAP, SQSTM1, TNFRSF11A (fractures of the long bones; An increased tendency to fractures of the long bones (Mainly, the femur, tibia, fibula,humerus, radius, and ulna). (Human Phenotype Ontology, HP_0003084))
CDKN1B, TSC1, TSC2 (renal angiomyolipoma)
BMPR1B, COL2A1, GDF5, IHH (aplasia/hypoplasia of the proximal phalanges of the hand)
COL3A1 (hypermobility of distal interphalangeal joints)
CCBE1, HFE, LBR, PRSS1, SPINK1 (pleural effusion; The presence of an excessive amount of fluid in the pleural cavity. (Human Phenotype Ontology, HP_0002202))
RPL11 (abnormality of the hypothenar eminence; An abnormality of the hypothenar eminence, i.e., of the muscles on the ulnar side of the palm of the hand (i.e., on the side of the little finger). (Human Phenotype Ontology, HP_0010486))
CCDC8, CUL7, FGFR3, MAN2B1, NOTCH2 (increased vertebral height; Increased top to bottom height of vertebral bodies. (Human Phenotype Ontology, HP_0004570))
SALL1 (abnormality of the 3rd toe; An anomaly of the third toe. (Human Phenotype Ontology, HP_0010320))
ABL1, BCL3, BCR, CES1 (chronic leukemia; A leukemia that develops slowly. (Human Disease Ontology, DOID_1036))
DDX11, EYA1 (hypoplasia of the cochlea; Developmental hypoplasia of the cochlea. (Human Phenotype Ontology, HP_0008586))
FAM111A, STRA6 (hypoplastic spleen; Underdevelopment of the spleen. (Human Phenotype Ontology, HP_0006270))
COL2A1 (flattened, squared-off epiphyses of tubular bones)
SETBP1 (abnormality of renal calyx morphology; Any abnormality of the morphology of the major calices or minor calices of the kidney. (Human Phenotype Ontology, HP_0011130))
FGFR2, TWIST1 (duplication of the distal phalanx of the 3rd finger; Partial or complete duplication of the distal phalanx of middle finger. (Human Phenotype Ontology, HP_0009962))
COL2A1 (neonatal short-trunk short stature; A type of disproportionate short stature characterized by a short trunk but a average-sized limbs with congenital onset recognizable at birth. (Human Phenotype Ontology, HP_0008857))
POMC, TBX19 (adrenocorticotropic hormone deficiency; A reduced ability to secrete adrenocorticotropic hormone (ACTH), a hormone that stimulates the adrenal cortex to secrete of glucocorticoids such as cortisol. (Human Phenotype Ontology, HP_0011748))
FLNA, FLNB (accessory carpal bones; The presence of more than the normal number of carpal bones. (Human Phenotype Ontology, HP_0004232))
FBN2 (calf muscle hypoplasia; Underdevelopment of the muscuklature of the calf. (Human Phenotype Ontology, HP_0008962))
BAP1, CHEK2, NDP, PTEN, RB1, TP53 (neoplasm of the eye; A tumor (abnormal growth of tissue) of the eye. (Human Phenotype Ontology, HP_0100012))
SETBP1 (distal femoral metaphyseal abnormality; An anomaly of the metaphysis of the distal femur (close to the knee). (Human Phenotype Ontology, HP_0030299))
BMP2, BMPR1B, COL2A1, GDF5, MYCN, RUNX2 (aplasia/hypoplasia of the phalanges of the 2nd finger)
F7, GGCX, VKORC1 (abnormality of the extrinsic pathway; An abnormality of the extrinsic pathway (also known as the tissue factor pathway) of the coagulation cascade. (Human Phenotype Ontology, HP_0010988))
ASPSCR1 (alveolar soft part sarcoma; A soft tissue cancer that is a slow growing tumor of an unknown origin that effects children and effects young adults. (Human Disease Ontology, DOID_4239))
NFIX (large sternal ossification centers)
LMX1B (quadriceps aplasia; Absence of the quadriceps muscle. (Human Phenotype Ontology, HP_0009788))
MCCC1 (acute hyperammonemia; An increased concentration of ammonia in the blood with sudden onset. (Human Phenotype Ontology, HP_0008281))
SLC26A2, SMAD4 (laryngotracheal stenosis)
IRX5 (moderate global developmental delay; A moderate delay in the achievement of motor or mental milestones in the domains of development of a child. (Human Phenotype Ontology, HP_0011343))
MOCS1, SUOX (sulfite oxidase deficiency; Abnormally reduced sulfite oxidase activity. (Human Phenotype Ontology, HP_0003643))
COMP, LBR (ulnar deviation of the hand; Divergence of the longitudinal axis of the hand at the wrist in a posterior (ulnar) direction (i.e., towards the little finger). (Human Phenotype Ontology, HP_0009487))
